hepatitis B
Danio rerio, Alliance of Genome Resources disease annotations

A viral hepatitis that results in inflammation located in liver, has material basis in Hepatitis B virus (Orthohepadnavirus hominoidei), which is transmitted by sexual contact, blood transfusions, or fomites like needles or syringes. The infection has symptom fever, fatigue, loss of appetite, nausea, vomiting, abdominal pain, clay-colored bowel movements, joint pain, and jaundice.

Identifier: DOID:2043
Synonyms: hepatitis B infection; hepatitis B virus infection
Parent terms: is a Hepadnaviridae Infections; is a Human Viral Hepatitis
Evidence codes: IEA electronic annotation

Associated genes (131):
- adar (adenosine deaminase RNA specific): implicated via orthology, IEA based on ADAR (Hsa)
- apoa1a (apolipoprotein A1a): marker via orthology, IEA based on APOA1 (Hsa)
- apoa1b (apolipoprotein A1b): marker via orthology, IEA based on APOA1 (Hsa)
- apoea (apolipoprotein Ea): implicated via orthology, IEA based on APOE (Hsa)
- apoeb (apolipoprotein Eb): implicated via orthology, IEA based on APOE (Hsa)
- bfb (complement component bfb): implicated via orthology, IEA based on C2 (Rno)
- ca9 (carbonic anhydrase 9): implicated via orthology, IEA based on CA9 (Hsa)
- ccl35.1 (chemokine (C-C motif) ligand 35, duplicate 1): implicated via orthology, IEA based on CCL5 (Hsa) | marker via orthology, IEA based on CCL5 (Hsa); IEA based on CCL4 (Hsa)
- ccl35.2 (chemokine (C-C motif) ligand 35, duplicate 2): implicated via orthology, IEA based on CCL5 (Hsa) | marker via orthology, IEA based on CCL5 (Hsa); IEA based on CCL4 (Hsa)
- ccl38.1 (chemokine (C-C motif) ligand 38, duplicate 1): marker via orthology, IEA based on CCL2 (Hsa)
- ccl38.6 (chemokine (C-C motif) ligand 38, duplicate 6): marker via orthology, IEA based on CCL2 (Hsa)
- ccnd2a (cyclin D2, a): implicated via orthology, IEA based on CCND2 (Hsa) | marker via orthology, IEA based on CCND2 (Hsa)
- ccnd2b (cyclin D2, b): implicated via orthology, IEA based on CCND2 (Hsa) | marker via orthology, IEA based on CCND2 (Hsa)
- ccr11.1 (chemokine (C-C motif) receptor 11.1): marker via orthology, IEA based on CCR3 (Hsa) | implicated via orthology, IEA based on CCR5 (Hsa)
- ccr2 (C-C motif chemokine receptor 2): implicated via orthology, IEA based on CCR5 (Hsa)
- cd28 (CD28 molecule): implicated via orthology, IEA based on CTLA4 (Hsa)
- cd68 (CD68 molecule): marker via orthology, IEA based on CD68 (Hsa)
- cemip2 (cell migration inducing hyaluronidase 2): implicated via orthology, IEA based on CEMIP2 (Hsa)
- cfbl (complement factor b, like): implicated via orthology, IEA based on C2 (Rno)
- crfb15 (cytokine receptor family member B15): implicated via orthology, IEA based on IL10RB (Hsa)
- crfb2 (cytokine receptor family member b2): implicated via orthology, IEA based on IFNAR2 (Hsa)
- crfb4 (cytokine receptor family member b4): implicated via orthology, IEA based on IL10RB (Hsa)
- ctnnb1 (catenin beta 1): marker via orthology, IEA based on CTNNB1 (Hsa)
- ctnnb2 (catenin, beta 2): marker via orthology, IEA based on CTNNB1 (Hsa)
- cxcl8a (C-X-C motif chemokine ligand 8a): marker via orthology, IEA based on CXCL8 (Hsa)
- cxcl8b.1 (C-X-C motif chemokine ligand 8b, tandem duplicate 1): marker via orthology, IEA based on CXCL8 (Hsa)
- cxcl8b.3 (C-X-C motif chemokine ligand 8b, tandem duplicate 3): marker via orthology, IEA based on CXCL8 (Hsa)
- cyp27b1 (cytochrome P450 family 27 subfamily B member 1): implicated via orthology, IEA based on CYP27B1 (Hsa)
- dock8 (dedicator of cytokinesis 8): implicated via orthology, IEA based on DOCK8 (Hsa)
- eftud2 (elongation factor Tu GTP binding domain containing 2): implicated via orthology, IEA based on EFTUD2 (Hsa)
- eif2ak2 (eukaryotic translation initiation factor 2-alpha kinase 2): implicated via orthology, IEA based on EIF2AK2 (Hsa)
- eif2ak3 (eukaryotic translation initiation factor 2 alpha kinase 3): marker via orthology, IEA based on EIF2AK3 (Hsa)
- fas (Fas cell surface death receptor): marker via orthology, IEA based on FAS (Hsa)
- faslg (Fas ligand (TNF superfamily, member 6)): marker via orthology, IEA based on FASLG (Hsa)
- foxp3a (forkhead box P3a): marker via orthology, IEA based on FOXP3 (Hsa)
- foxp3b (forkhead box P3b): marker via orthology, IEA based on FOXP3 (Hsa)
- gpt (glutamic--pyruvic transaminase): marker via orthology, IEA based on GPT (Hsa)
- hbl1 (hexose-binding lectin 1): implicated via orthology, IEA based on MBL2 (Hsa)
- hbl2 (hexose-binding lectin 2): implicated via orthology, IEA based on MBL2 (Hsa)
- hbl4 (hexose-binding lectin 4): implicated via orthology, IEA based on MBL2 (Hsa)
- ido1 (indoleamine 2,3-dioxygenase 1): marker via orthology, IEA based on IDO1 (Hsa)
- ifng1 (interferon gamma 1): marker via orthology, IEA based on IFNG (Hsa)
- ifng1r (interferon gamma related): marker via orthology, IEA based on IFNG (Hsa)
- ifngr1l (interferon gamma receptor 1-like): implicated via orthology, IEA based on IFNGR1 (Hsa)
- ifnlr1 (interferon lambda receptor 1): implicated via orthology, IEA based on IFNAR2 (Hsa)
- ifnphi2 (interferon phi 2): implicated via orthology, IEA based on IFNA2 (Hsa)
- ifnphi3 (interferon phi 3): implicated via orthology, IEA based on IFNA2 (Hsa)
- il10 (interleukin 10): implicated via orthology, IEA based on IL10 (Hsa)
- il10rb (interleukin 10 receptor subunit beta): implicated via orthology, IEA based on IL10RB (Hsa)
- il12a (interleukin 12a): marker via orthology, IEA based on IL12A (Hsa)
- il12ba (interleukin 12Ba): implicated via orthology, IEA based on IL12B (Hsa)
- il12bb (interleukin 12B, b): implicated via orthology, IEA based on IL12B (Hsa)
- il1rl1 (interleukin 1 receptor-like 1): marker via orthology, IEA based on IL1RL1 (Hsa)
- il21 (interleukin 21): marker via orthology, IEA based on IL21 (Hsa) | implicated via orthology, IEA based on IL21 (Hsa)
- il2rb (interleukin 2 receptor subunit beta): marker via orthology, IEA based on IL2RB (Hsa)
- il4 (interleukin 4): implicated via orthology, IEA based on IL4 (Hsa)
- il6 (interleukin 6 (interferon, beta 2)): implicated via orthology, IEA based on IL6 (Hsa)
- itih3b.1 (inter-alpha-trypsin inhibitor heavy chain 3b, tandem duplicate 1): marker via orthology, IEA based on ITIH4 (Hsa)
- itih3b.2 (inter-alpha-trypsin inhibitor heavy chain 3b, tandem duplicate 2): marker via orthology, IEA based on ITIH4 (Hsa)
- jak1 (Janus kinase 1): implicated via orthology, IEA based on JAK1 (Hsa)
- keap1a (kelch like ECH associated protein 1a): marker via orthology, IEA based on KEAP1 (Hsa)
- keap1b (kelch like ECH associated protein 1b): marker via orthology, IEA based on KEAP1 (Hsa)
- krt18a.1 (keratin 18a, tandem duplicate 1): marker via orthology, IEA based on KRT18 (Hsa)
- krt18a.2 (keratin 18a, tandem duplicate 2): marker via orthology, IEA based on KRT18 (Hsa)
- krt18b (keratin 18b): marker via orthology, IEA based on KRT18 (Hsa)
- lepr (leptin receptor): marker via orthology, IEA based on LEPR (Hsa)
- map4k4 (mitogen-activated protein kinase kinase kinase kinase 4): marker via orthology, IEA based on MAP4K4 (Hsa)
- mbl2 (mannose binding lectin 2): implicated via orthology, IEA based on MBL2 (Hsa)
- mhc1laa (major histocompatibility complex class I LAA): marker via orthology, IEA based on CD1D (Hsa)
- mhc1lba (major histocompatibility complex class I LBA): marker via orthology, IEA based on CD1D (Hsa)
- mhc1lca (major histocompatibility complex class I LCA): marker via orthology, IEA based on CD1D (Hsa)
- mhc1lea (major histocompatibility complex class I LEA): marker via orthology, IEA based on CD1D (Hsa)
- mhc1lfa (major histocompatibility complex class I LFA): marker via orthology, IEA based on CD1D (Hsa)
- mhc2d8.45b1 (major histocompatibility complex class II d8.45b1): implicated via orthology, IEA based on HLA-DPB1 (Hsa); IEA based on HLA-DPB1 (Hsa), HLA-DQB1 (Hsa); IEA based on HLA-DPB1 (Hsa), HLA-DRB1 (Hsa)
- mhc2daa (major histocompatibility complex class II DAA gene): implicated via orthology, IEA based on HLA-DQA1 (Hsa)
- mhc2dab (major histocompatibility complex class II DAB gene): implicated via orthology, IEA based on HLA-DPB1 (Hsa); IEA based on HLA-DPB1 (Hsa), HLA-DRB1 (Hsa); IEA based on HLA-DPB1 (Hsa), HLA-DQB1 (Hsa)
- mhc2dbb (major histocompatibility complex class II DBB gene): implicated via orthology, IEA based on HLA-DPB1 (Hsa), HLA-DRB1 (Hsa); IEA based on HLA-DPB1 (Hsa); IEA based on HLA-DPB1 (Hsa), HLA-DQB1 (Hsa)
- mhc2dcb (major histocompatibility complex class II DCB gene): implicated via orthology, IEA based on HLA-DPB1 (Hsa), HLA-DRB1 (Hsa); IEA based on HLA-DPB1 (Hsa), HLA-DQB1 (Hsa); IEA based on HLA-DPB1 (Hsa)
- mhc2dga (major histocompatibility complex class II DGA gene): implicated via orthology, IEA based on HLA-DPA1 (Hsa), HLA-DQA1 (Hsa) | marker via orthology, IEA based on HLA-DPA1 (Hsa)
- mhc2dgb (major histocompatibility complex class II DGB gene): implicated via orthology, IEA based on HLA-DPB1 (Hsa), HLA-DQB1 (Hsa); IEA based on HLA-DPB1 (Hsa), HLA-DRB1 (Hsa); IEA based on HLA-DPB1 (Hsa)
- mir122 (microRNA 122): marker via orthology, IEA based on MIR122 (Hsa)
- mir146a (microRNA 146a): marker via orthology, IEA based on MIR146A (Hsa)
- mpl (MPL proto-oncogene, thrombopoietin receptor): marker via orthology, IEA based on MPL (Hsa)
- mthfr (methylenetetrahydrofolate reductase (NAD(P)H)): implicated via orthology, IEA based on MTHFR (Hsa)
- myd88 (MYD88 innate immune signal transduction adaptor): marker via orthology, IEA based on MYD88 (Hsa)
- nfkbiaa (nuclear factor of kappa light polypeptide gene enhancer in B-cells inhibitor, alpha a): implicated via orthology, IEA based on NFKBIA (Hsa)
- nfkbiab (nuclear factor of kappa light polypeptide gene enhancer in B-cells inhibitor, alpha b): implicated via orthology, IEA based on NFKBIA (Hsa)
- plaua (plasminogen activator, urokinase a): marker via orthology, IEA based on PLAU (Hsa)
- plaub (plasminogen activator, urokinase b): marker via orthology, IEA based on PLAU (Hsa)
- ppp1r15a (protein phosphatase 1, regulatory subunit 15A): marker via orthology, IEA based on PPP1R15A (Hsa)
- prdm1a (PR domain containing 1a, with ZNF domain): marker via orthology, IEA based on PRDM1 (Hsa)
- prdm1b (PR domain containing 1b, with ZNF domain): marker via orthology, IEA based on PRDM1 (Hsa)
- prdm1c (PR domain containing 1c, with ZNF domain): marker via orthology, IEA based on PRDM1 (Hsa)
- prex2 (phosphatidylinositol-3,4,5-trisphosphate-dependent Rac exchange factor 2): marker via orthology, IEA based on PREX2 (Hsa)
- samhd1a (SAM domain and HD domain 1a): implicated via orthology, IEA based on SAMHD1 (Hsa)
- si:busm1-194e12.8 (si:busm1-194e12.8): implicated via orthology, IEA based on HLA-DPA1 (Hsa), HLA-DQA1 (Hsa) | marker via orthology, IEA based on HLA-DPA1 (Hsa)
- si:cabz01093077.1 (si:cabz01093077.1): marker via orthology, IEA based on CCR3 (Hsa)
- si:ch211-217a12.1 (si:ch211-217a12.1): marker via orthology, IEA based on GPT (Hsa)
- si:ch211-241b2.5 (si:ch211-241b2.5): marker via orthology, IEA based on CD274 (Hsa)
- stat2 (signal transducer and activator of transcription 2): marker via orthology, IEA based on STAT2 (Hsa)
- stat4 (signal transducer and activator of transcription 4): implicated via orthology, IEA based on STAT4 (Hsa)
- sting1 (stimulator of interferon response cGAMP interactor 1): implicated via orthology, IEA based on STING1 (Hsa)
- tap1 (transporter 1, ATP-binding cassette, sub-family B (MDR/TAP)): marker via orthology, IEA based on TAP1 (Hsa)
- tert (telomerase reverse transcriptase): implicated via orthology, IEA based on TERT (Hsa)
- tgfb1a (transforming growth factor, beta 1a): implicated via orthology, IEA based on TGFB1 (Hsa)
- tgfb1b (transforming growth factor, beta 1b): implicated via orthology, IEA based on TGFB1 (Hsa)
- tlr2 (toll-like receptor 2): marker via orthology, IEA based on TLR2 (Hsa)
- tlr3 (toll-like receptor 3): implicated via orthology, IEA based on TLR3 (Hsa)
- tlr4ba (toll-like receptor 4b, duplicate a): marker via orthology, IEA based on TLR4 (Hsa)
- tlr9 (toll-like receptor 9): implicated via orthology, IEA based on TLR9 (Hsa) | marker via orthology, IEA based on TLR9 (Hsa)
- tnfa (tumor necrosis factor a (TNF superfamily, member 2)): implicated via orthology, IEA based on TNF (Hsa)
- tnfaip3 (tumor necrosis factor, alpha-induced protein 3): implicated via orthology, IEA based on TNFAIP3 (Hsa)
- tnfb (tumor necrosis factor b (TNF superfamily, member 2)): implicated via orthology, IEA based on TNF (Hsa)
- tnfsf13b (TNF superfamily member 13b): marker via orthology, IEA based on TNFSF13B (Hsa)
- ugt1a4 (UDP glucuronosyltransferase 1 family, polypeptide A4): implicated via orthology, IEA based on UGT1A1 (Hsa), UGT1A6 (Hsa)
- ugt1a5 (UDP glucuronosyltransferase 1 family, polypeptide A5): implicated via orthology, IEA based on UGT1A1 (Hsa), UGT1A6 (Hsa)
- ugt1a7 (UDP glucuronosyltransferase 1 family, polypeptide A7): implicated via orthology, IEA based on UGT1A1 (Hsa)
- ugt1b1 (UDP glucuronosyltransferase 1 family, polypeptide B1): implicated via orthology, IEA based on UGT1A1 (Hsa), UGT1A6 (Hsa)
- ugt1b2 (UDP glucuronosyltransferase 1 family, polypeptide B2): implicated via orthology, IEA based on UGT1A1 (Hsa), UGT1A6 (Hsa)
- ugt1b3 (UDP glucuronosyltransferase 1 family, polypeptide B3): implicated via orthology, IEA based on UGT1A1 (Hsa), UGT1A6 (Hsa)
- ugt1b4 (UDP glucuronosyltransferase 1 family, polypeptide B4): implicated via orthology, IEA based on UGT1A1 (Hsa), UGT1A6 (Hsa)
- ugt1b5 (UDP glucuronosyltransferase 1 family, polypeptide B5): implicated via orthology, IEA based on UGT1A1 (Hsa), UGT1A6 (Hsa)
- ugt1b7 (UDP glucuronosyltransferase 1 family, polypeptide B7): implicated via orthology, IEA based on UGT1A1 (Hsa), UGT1A6 (Hsa)
- vdra (vitamin D receptor a): implicated via orthology, IEA based on VDR (Hsa)
- vdrb (vitamin D receptor b): implicated via orthology, IEA based on VDR (Hsa)
- xrcc1 (X-ray repair complementing 1): implicated via orthology, IEA based on XRCC1 (Hsa)
- zc3h12ab (zinc finger CCCH-type containing 12Ab): implicated via orthology, IEA based on ZC3H12A (Hsa)
- zfhx3a (zinc finger homeobox 3a): marker via orthology, IEA based on ZFHX3 (Hsa)
- zfhx3b (zinc finger homeobox 3b): marker via orthology, IEA based on ZFHX3 (Hsa)
- zgc:123107 (zgc:123107): implicated via orthology, IEA based on HLA-DPA1 (Hsa), HLA-DQA1 (Hsa) | marker via orthology, IEA based on HLA-DPA1 (Hsa)
- zmp:0000001127 (zmp:0000001127): marker via orthology, IEA based on IL12A (Hsa)
